Organism: Mus musculus
Source: miEAA, GO Annotations indirect mature

microRNAs (52):
- mmu-miR-1a-3p
- mmu-miR-466f-3p
- mmu-miR-466k
- mmu-miR-30d-5p
- mmu-miR-3082-5p
- mmu-miR-124-3p
- mmu-miR-384-5p
- mmu-miR-466i-5p
- mmu-miR-466p-5p
- mmu-miR-30e-5p
- mmu-miR-9-5p
- mmu-miR-466l-5p
- mmu-miR-694
- mmu-miR-297c-5p
- mmu-miR-590-3p
- mmu-miR-30a-5p
- mmu-miR-329-3p
- mmu-miR-133a-3p
- mmu-miR-30c-5p
- mmu-miR-297b-5p
- mmu-miR-1928
- mmu-miR-466e-5p
- mmu-miR-466d-5p
- mmu-miR-758-3p
- mmu-miR-150-5p
- mmu-miR-297a-5p
- mmu-miR-340-5p
- mmu-miR-149-5p
- mmu-miR-125b-1-3p
- mmu-miR-324-3p
- mmu-miR-223-3p
- mmu-miR-466m-3p
- mmu-miR-221-3p
- mmu-miR-759
- mmu-miR-181a-5p
- mmu-miR-501-5p
- mmu-miR-362-5p
- mmu-miR-540-3p
- mmu-miR-543-3p
- mmu-miR-30b-5p
- mmu-miR-466o-3p
- mmu-miR-363-5p
- mmu-miR-24-3p
- mmu-miR-665-3p
- mmu-miR-466i-3p
- mmu-miR-466a-5p
- mmu-miR-5107-5p
- mmu-miR-1187
- mmu-miR-26a-5p
- mmu-miR-362-3p
- mmu-miR-222-3p
- mmu-let-7b-5p

microRNA set: sarcomere organization (GO:0045214)
